Organism: Sus scrofa
Source: Gene Ontology annotations
Aspect: biological process
Evidence codes: IEA electronic annotation; ISS sequence or structural similarity

Genes annotated directly (4):
- CRACR2A (calcium release activated channel regulator 2A): involved in, IEA
- SYK (spleen associated tyrosine kinase): involved in, IEA; ISS
- RAB44 (RAB44, member RAS oncogene family): involved in, IEA
- IL2 (interleukin 2): involved in, IEA

Further genes annotated to more specific terms (97):
MEN1 CX3CR1 IFNB1 SEMA4A P49879 IFN-ALPHA-1 ITGAL TNFSF18 SCN11A IFNG VAMP8 EOMES GATA3 DYSF BATF LBP EXOSC6 IRF4 MFNG KIT F2RL1 GPR15LG CD244 VAMP7 PTK2B
MTOR TMEM98 SLAMF1 SANBR IL21 PCYT1A A0A8W4F7R3 IL6 PHF14 HAVCR2 RNF8 GPR183 STXBP3 CDH17 IFN-OMEGA-2 FCER1A LFNG CD19 A0A5G2QHB7 FCER1G HSPD1 IFN-ALPHA-10 DNASE1L3 IFN-DELTA-6 TBX21
SLC18A2 STXBP2 SBNO2 NMI DOCK10 CORO1A IL6R IFI35 GRP IFNE IFN-ALPHA-8 NFKBIZ IFN-DELTA-2 CD74 TNF ENPP3 IL10 ENTPD7 GNAQ TREM2 PLXNA1 LOC100737904 STX11 GAPT DNASE1
CLNK SLAMF6 MDK ICAM1 CCL3L1 SPN PLCG2 LOC100156936 DLL1 ST3GAL1 TYROBP IFN-OMEGA-5 IFN-OMEGA-7 POU2AF1 A0A4X1W6J7 STAT3 KMT2A IFN-ALPHA-15 LOC100155760 CHGA EXOSC3 LY9

GO term: leukocyte activation involved in immune response
A change in morphology and behavior of a leukocyte resulting from exposure to a specific antigen, mitogen, cytokine, cellular ligand, or soluble factor, leading to the initiation or perpetuation of an immune response.
Identifier: GO:0002366
Parent terms: is a cell activation involved in immune response; is a leukocyte activation
Child terms with annotated genes: myeloid cell activation involved in immune response (32); basophil activation involved in immune response (1); macrophage activation involved in immune response (13); lymphocyte activation involved in immune response (71)
